GO term: N-succinylarginine dihydrolase activity
Species: Pseudomonas aeruginosa PAO1
Database: Gene Ontology annotations
Description: Catalysis of the reaction: N(2)-succinyl-L-arginine + 2 H2O + 2 H+ = N(2)-succinyl-L-ornithine + CO2 + 2 NH4.
Identifier: GO:0009015
Synonyms: arginine succinylhydrolase activity; N2-succinyl-L-arginine iminohydrolase (decarboxylating); N2-succinylarginine dihydrolase activity; succinylarginine dihydrolase activity
Parent terms: is a hydrolase activity, acting on carbon-nitrogen (but not peptide) bonds, in linear amidines
Aspect: molecular function
Evidence codes: IBA biological aspect of ancestor; IEA electronic annotation

Genes annotated directly (3):
- aruB (N-succinylarginine dihydrolase): enables, IEA; IBA
- aruF (arginine N-succinyltransferase subunit alpha): enables, IBA
- aruG (arginine N-succinyltransferase subunit beta): enables, IBA
